Organism: Homo sapiens
Source: miEAA, NPInter mature

microRNAs (1):
hsa-miR-106a-3p

microRNA set: U52111.14
